Organism: Homo sapiens
Source: miEAA, NPInter mature

microRNAs (9):
- hsa-miR-1236-3p
- hsa-miR-488-3p
- hsa-miR-24-2-5p
- hsa-miR-711
- hsa-miR-24-1-5p
- hsa-miR-4297
- hsa-miR-1912-3p
- hsa-miR-877-3p
- hsa-miR-2355-5p

microRNA set: APBB3
